Disease: Joint Dislocations
Species: Homo sapiens
Database: Rat Genome Database disease ontology annotations
Description: Displacement of bones from their normal positions at a joint.
Identifier: DOID:9003279
Synonyms: Inferior Dislocation; Inferior Dislocations; Joint Dislocation; Joint Subluxation; Joint Subluxations; Luxatio Erecta
Parent terms: is a bone disease; is a Wounds and Injuries
Child terms with annotated genes: spondyloepimetaphyseal dysplasia with joint laxity (3); Larsen syndrome (3); Larsen-Like Syndromes (3); Shoulder Dislocation (5); Patellar Dislocation (5); Knee Dislocation (6); INTELLECTUAL DEVELOPMENTAL DISORDER WITH SHORT STATURE, FACIAL ANOMALIES, AND SPEECH DEFECTS (1); Hip Dislocation (22)
Evidence codes: IAGP association of genotype and phenotype

Genes annotated directly (15):
- ADAMTS2 (ADAM metallopeptidase with thrombospondin type 1 motif 2): IAGP from ClinVar PMID:25741868
- METTL23 (methyltransferase 23, arginine): IAGP from ClinVar; IAGP from ClinVar PMID:25741868
- TGFB2 (transforming growth factor beta 2): IAGP from ClinVar PMID:25046559
- PTCH1 (patched 1): IAGP from ClinVar PMID:25741868
- CANT1 (calcium activated nucleotidase 1): IAGP from ClinVar PMID:25741868
- COL1A2 (collagen type I alpha 2 chain): IAGP from ClinVar PMID:17078022; IAGP from ClinVar PMID:25741868
- SLC2A10 (solute carrier family 2 member 10): IAGP from ClinVar PMID:17935213; IAGP from ClinVar PMID:18774132
- ALG12 (ALG12 alpha-1,6-mannosyltransferase): IAGP from ClinVar PMID:15639192
- COL1A1 (collagen type I alpha 1 chain): IAGP from ClinVar PMID:25741868
- SKI (SKI proto-oncogene): IAGP from ClinVar PMID:25741868
- TNXB (tenascin XB): IAGP from ClinVar PMID:25741868
- PKD1 (polycystin 1, transient receptor potential channel interacting): IAGP from ClinVar PMID:25741868
- FLNB (filamin B): IAGP from ClinVar PMID:25741868
- COL5A1 (collagen type V alpha 1 chain): IAGP from ClinVar PMID:25741868
- GLMN (glomulin): IAGP from ClinVar PMID:25741868

Genes annotated directly: IAGP from ClinVar (5):
STAG2, TCF20, TGFBR1, ATP7A, KMT2B

Further genes annotated to more specific terms (35):
- SNW1 (SNW domain containing 1)
- OBSL1 (obscurin like cytoskeletal adaptor 1)
- CHMP1A (charged multivesicular body protein 1A)
- KDM3B (lysine demethylase 3B)
- TLK2 (tousled like kinase 2)
- B3GALT6 (beta-1,3-galactosyltransferase 6)
- DYNC1H1 (dynein cytoplasmic 1 heavy chain 1)
- B3GAT3 (beta-1,3-glucuronyltransferase 3)
- EXOC6B (exocyst complex component 6B)
- FBXL3 (F-box and leucine rich repeat protein 3)
- MECP2 (methyl-CpG binding protein 2)
- CLCN3 (Cl-/H+ antiporter 3)
- GCK (glucokinase)
- PYCR1 (pyrroline-5-carboxylate reductase 1)
- PIEZO2 (piezo type mechanosensitive ion channel component 2)
- ASXL3 (ASXL transcriptional regulator 3)
- GZF1 (GDNF inducible zinc finger protein 1)
- COL6A1 (collagen type VI alpha 1 chain)
- CHAMP1 (chromosome alignment maintaining phosphoprotein 1)
- TAB2 (TGF-beta activated kinase 1 (MAP3K7) binding protein 2)
- COL27A1 (collagen type XXVII alpha 1 chain)
- SLC19A3 (solute carrier family 19 member 3)
- ECEL1 (endothelin converting enzyme like 1)
- COL11A2 (collagen type XI alpha 2 chain)
- CHST3 (carbohydrate sulfotransferase 3)
- MT-ND1 (mitochondrially encoded NADH dehydrogenase 1)
- MEF2C (myocyte enhancer factor 2C)
- VPS13B (vacuolar protein sorting 13 homolog B)
- TOR1A (torsin family 1 member A)
- EXT1 (exostosin glycosyltransferase 1)
- TPM3 (tropomyosin 3)
- ARID1B (AT-rich interaction domain 1B)
- ZCCHC8 (zinc finger CCHC-type containing 8)
- KIF22 (kinesin family member 22)
- ASPN (asporin)
